acyl-CoA oxidase activity
Danio rerio, Gene Ontology annotations

Catalysis of the reaction: a 2,3-saturated acyl-CoA + O2 = a (2E)-enoyl-CoA + H2O2.

Identifier: GO:0003997
Parent terms: is a oxidoreductase activity, acting on the CH-CH group of donors, oxygen as acceptor
Aspect: molecular function
Evidence codes: IBA biological aspect of ancestor; IEA electronic annotation

Genes annotated directly (2):
- acox3 (acyl-CoA oxidase 3, pristanoyl): enables, IEA
- acoxl (acyl-CoA oxidase like): enables, IEA; IBA
